GO term: integrin alphav-beta1 complex
Species: Mus musculus
Database: Gene Ontology annotations
Description: An integrin complex that comprises one alphav subunit and one beta1 subunit.
Identifier: GO:0034682
Synonyms: alphav-beta1 integrin complex
Parent terms: is a integrin complex
Aspect: cellular component
Evidence codes: IBA biological aspect of ancestor; IEA electronic annotation; ISO sequence orthology

Genes annotated directly (2):
- Itgb1 (integrin beta 1 (fibronectin receptor beta)): part of, IEA; ISO
- Itgav (integrin alpha V): part of, IBA; IEA; ISO
